Cephalophorus rubidus: curated Gene Ontology annotations
Source: UniProt-GOA
Evidence codes: ISS sequence or structural similarity

mitochondrial inner membrane (cellular component, GO:0005743)
- MT-CYB (Cytochrome b): located in, ISS
